Organism: Homo sapiens
Source: Enrichr library Pfam Domains 2019
Set type: genes whose proteins contain a domain or belong to a family
Resource: https://pfam.xfam.org/

Genes (39):
CALU, CAPN3, CAPN2, ACTN2, RYR1, KCNIP1, RCN3, RCVRN, EFCAB11, SLC25A25, KCNIP3, HPCAL1, CALML6, EFCAB3, KCNIP4, GUCA1A, MICU2, MYL7, GCA, TNNC2, NECAB2, TNNC1, KCNIP2, EFCAB6, NOX5,
MYL9, SRI, LPCAT1, CAPN11, GUCA1C, CAPNS2, CAPNS1, CAPN9, MICU1, NECAB1, RYR2, MICU3, CAPN1, NINL

Gene list: EF-hand 8
